# IL33 Signaling Related Eosinophilia in Asthma

Organism: Homo sapiens
Source: Enrichr library Elsevier Pathway Collection
Set type: genes taking part in a curated pathway
Resource: http://www.transgene.ru/disease-pathways/

Genes (17):
CCL17, CCR3, IKBKG, IL13, IL33, IL33R, IRAK1, IRAK4, MAP2K3, MAP2K6, MAP3K1, MAP3K5, MAP3K7, MAPK14, MYD88, NFKBIA, TRAF6
